GO term: microvillus
Species: Homo sapiens
Database: Gene Ontology annotations
Description: Thin cylindrical membrane-covered projections on the surface of an animal cell containing a core bundle of actin filaments. Present in especially large numbers on the absorptive surface of intestinal cells.
Identifier: GO:0005902
Parent terms: is a actin-based cell projection
Child terms with annotated genes: microvillus membrane (34)
Aspect: cellular component
Evidence codes: IBA biological aspect of ancestor; IDA direct assay; IEA electronic annotation; IMP mutant phenotype; ISS sequence or structural similarity; TAS traceable author statement

Genes annotated directly (36):
- ANGPT1 (angiopoietin 1): located in, IDA (part of blood vessel endothelial cell) PMID:19424712
- ANKS4B (ankyrin repeat and sterile alpha motif domain containing 4B): is active in, IBA | located in, IDA PMID:26812018; IDA (part of brush border) PMID:32209652; IEA
- AOC3 (amine oxidase copper containing 3): located in, IDA PMID:23349812
- ATP6V1B1 (ATPase H+ transporting V1 subunit B1): located in, IEA; ISS PMID:14585495
- CALML4 (calmodulin like 4): located in, IDA (part of brush border) PMID:32209652; IEA
- CBLIF (cobalamin binding intrinsic factor): located in, IDA PMID:8886952
- CDHR2 (cadherin related family member 2): located in, IDA (part of brush border) PMID:32209652
- CDHR5 (cadherin related family member 5): located in, IDA (part of brush border) PMID:32209652
- CLIC4 (CLIC family member 4): located in, IDA PMID:14569596
- CLRN1 (clarin 1): located in, IDA PMID:19423712
- ENPP7 (ectonucleotide pyrophosphatase/phosphodiesterase 7): is active in, IBA | located in, IDA PMID:12671034
- ESPN (espin): located in, IDA PMID:29572253; IEA
- EZR (ezrin): is active in, IBA | located in, IDA PMID:12082081; IEA
- FSCN1 (fascin actin-bundling protein 1): is active in, IBA | located in, IDA PMID:9571235; IEA
- GRXCR2 (glutaredoxin and cysteine rich domain containing 2): is active in, IBA | located in, IMP PMID:24619944; IEA
- HYAL2 (hyaluronidase 2): located in, IDA PMID:19366691
- JAM3 (junctional adhesion molecule 3): located in, IDA (part of retinal pigment epithelial cell) PMID:19060272
- LRRK2 (leucine rich repeat kinase 2): located in, IDA PMID:19640926
- MSN (moesin): is active in, IBA | located in, IDA PMID:12082081; IEA
- MYO1A (myosin IA): is active in, IBA | located in, IMP PMID:40174224; IDA PMID:9858156; IEA
- MYO1C (myosin IC): is active in, IBA | located in, IDA PMID:9858156
- MYO1G (myosin IG): is active in, IBA | located in, IEA
- MYO7B (myosin VIIB): is active in, IBA | located in, IDA PMID:24725409; IDA (part of brush border) PMID:32209652; IEA
- NHERF1 (NHERF family PDZ scaffold protein 1): located in, IDA PMID:17242191; IEA
- PROM2 (prominin 2): is active in, IBA | located in, ISS PMID:12514187
- RAPGEF3 (Rap guanine nucleotide exchange factor 3): located in, IDA (part of thyroid follicular cell) PMID:21047789
- RDX (radixin): is active in, IBA | located in, ISS; ISS (part of thyroid follicular cell); IEA
- SPEF1 (sperm flagellar and cilia associated 1): located in, IDA PMID:31473225; IEA
- STARD10 (StAR related lipid transfer domain containing 10): is active in, IBA | located in, IEA
- TBC1D10A (TBC1 domain family member 10A): located in, TAS PMID:11285285; TAS; IEA
- TEK (TEK receptor tyrosine kinase): located in, IDA (part of blood vessel endothelial cell) PMID:19424712
- TGFB1 (transforming growth factor beta 1): colocalizes with, IDA PMID:19366691
- USH1C (USH1 protein network component harmonin): located in, IDA PMID:24725409; IDA (part of brush border) PMID:32209652; IEA
- VCAM1 (vascular cell adhesion molecule 1): located in, IDA PMID:12082081
- VIL1 (villin 1): located in, IDA PMID:17182858; IEA
- WWOX (WW domain containing oxidoreductase): colocalizes with, IDA PMID:19366691

Genes annotated directly: located in, IEA (23):
SLC27A4 IFT20 DCXR MYO6 ATP6V1A GRXCR1 AQP5 FOXA1 CD302 FABP2 PLEKHG6 OTOP1 EXOC4 IQGAP2 CRB1 ATP6V1B2 PODXL CLCA1 PDGFRA BBS2 SLC10A2 PTPRH FMN2

Genes annotated directly: is active in, IBA (7):
FSCN3, MYO1B, MYO1D, MYO1E, MYO1F, MYO1H, PROM1

Genes annotated directly: located in, ISS; IEA (5):
CD44, ICAM2, PDGFA, SPN, TPRN

Further genes annotated to more specific terms (25):
- AMN (amnion associated transmembrane protein)
- AMN1 (antagonist of mitotic exit network 1 homolog)
- CA9 (carbonic anhydrase 9)
- CD24 (CD24 molecule)
- CEACAM1 (CEA cell adhesion molecule 1)
- CEACAM20 (CEA cell adhesion molecule 20)
- CTNNB1 (catenin beta 1)
- CUBN (cubilin)
- DPEP1 (dipeptidase 1)
- FCRL3 (Fc receptor like 3)
- ITGAV (integrin subunit alpha V)
- ITGB3 (integrin subunit beta 3)
- IZUMO1R (IZUMO1 receptor, JUNO)
- MTTP (microsomal triglyceride transfer protein)
- MUC20 (mucin 20, cell surface associated)
- PDPN (podoplanin)
- PDZK1 (PDZ domain containing 1)
- S100P (S100 calcium binding protein P)
- SLC26A2 (solute carrier family 26 member 2)
- SLC38A4 (solute carrier family 38 member 4)
- SLC6A6 (solute carrier family 6 member 6)
- SLC7A11 (solute carrier family 7 member 11)
- SLC7A5 (solute carrier family 7 member 5)
- SLC7A8 (solute carrier family 7 member 8)
- SYTL1 (synaptotagmin like 1)
